chordate pharynx development
Gallus gallus, Gene Ontology annotations

The process whose specific outcome is the progression of cordate pharynx over time, from its formation to the mature structure.

Identifier: GO:0160093
Parent terms: is a pharynx development
Aspect: biological process
Evidence codes: IEA electronic annotation

Genes annotated directly (3):
- CHRD (chordin): involved in, IEA
- EDNRB (endothelin receptor type B): involved in, IEA
- FOXE1 (forkhead box E1 (thyroid transcription factor 2)): involved in, IEA
